specific granule
Homo sapiens, Harmonizome dataset COMPARTMENTS Text-mining Protein Localization Evidence Scores

Granule with a membranous, tubular internal structure, found primarily in mature neutrophil cells. Most are released into the extracellular fluid. Specific granules contain lactoferrin, lysozyme, vitamin B12 binding protein and elastase. (Gene Ontology, GO_0042581)

Set type: cellular component
Association: protein-cellular component associations from automated text-mining of biomedical literature
Measurement: association by text-mining

Genes (109):
- LTF (lactotransferrin)
- MPO (myeloperoxidase)
- CEACAM8 (CEA cell adhesion molecule 8)
- EPX (eosinophil peroxidase)
- CEBPE (CCAAT enhancer binding protein epsilon)
- RNASE3 (ribonuclease A family member 3)
- LYZ (lysozyme)
- GUSB (glucuronidase beta)
- ITGAM (integrin subunit alpha M)
- RNASE2 (ribonuclease A family member 2)
- NPPA (natriuretic peptide A)
- LCN2 (lipocalin 2)
- CLC (Charcot-Leyden crystal galectin)
- C5AR1 (complement C5a receptor 1)
- ALPG (alkaline phosphatase, germ cell)
- ALPL (alkaline phosphatase, biomineralization associated)
- ALPP (alkaline phosphatase, placental)
- CD63 (CD63 molecule)
- CTSG (cathepsin G)
- TCN1 (transcobalamin 1)
- DECR1 (2,4-dienoyl-CoA reductase 1)
- CR1 (complement C3b/C4b receptor 1 (Knops blood group))
- CAMP (cathelicidin antimicrobial peptide)
- CSF2 (colony stimulating factor 2)
- MMP8 (matrix metallopeptidase 8)
- BPI (bactericidal permeability increasing protein)
- IL5 (interleukin 5)
- ANXA3 (annexin A3)
- CD177 (CD177 molecule)
- ELANE (elastase, neutrophil expressed)
- ACP3 (acid phosphatase 3)
- PNN (pinin, desmosome associated protein)
- CXCL8 (C-X-C motif chemokine ligand 8)
- ANXA11 (annexin A11)
- PRTN3 (proteinase 3)
- FCGR3A (Fc gamma receptor IIIa)
- FGR (FGR proto-oncogene, Src family tyrosine kinase)
- TNF (tumor necrosis factor)
- FUT4 (fucosyltransferase 4)
- PRG3 (proteoglycan 3, pro eosinophil major basic protein 2)
- OLFM4 (olfactomedin 4)
- RAC2 (Rac family small GTPase 2)
- SELL (selectin L)
- TF (transferrin)
- CYBA (cytochrome b-245 alpha chain)
- HCK (HCK proto-oncogene, Src family tyrosine kinase)
- STX4 (syntaxin 4)
- RNASEH2A (ribonuclease H2 subunit A)
- CRISP3 (cysteine rich secretory protein 3)
- CLEC3B (C-type lectin domain family 3 member B)
- DEFA4 (defensin alpha 4)
- CXCR2 (C-X-C motif chemokine receptor 2)
- ANXA1 (annexin A1)
- SNAP23 (synaptosome associated protein 23)
- FPR1 (formyl peptide receptor 1)
- LILRA6 (leukocyte immunoglobulin like receptor A6)
- PLA2G12A (phospholipase A2 group XIIA)
- PF4 (platelet factor 4)
- CUX1 (cut like homeobox 1)
- CMA1 (chymase 1)
- REN (renin)
- KLK8 (kallikrein related peptidase 8)
- MMP9 (matrix metallopeptidase 9)
- PLA2G1B (phospholipase A2 group IB)
- CD34 (CD34 molecule)
- MMP25 (matrix metallopeptidase 25)
- CAT (catalase)
- B2M (beta-2-microglobulin)
- HPN (hepsin)
- STX3 (syntaxin 3)
- ADAM9 (ADAM metallopeptidase domain 9)
- CBLIF (cobalamin binding intrinsic factor)
- HLX (H2.0 like homeobox)
- GCA (grancalcin)
- CCL26 (C-C motif chemokine ligand 26)
- ALB (albumin)
- PLAUR (plasminogen activator, urokinase receptor)
- NOTCH3 (notch receptor 3)
- KLKB1 (kallikrein B1)
- BPIFA1 (BPI fold containing family A member 1)
- HLA-C (major histocompatibility complex, class I, C)
- CSF3R (colony stimulating factor 3 receptor)
- ALOX5AP (arachidonate 5-lipoxygenase activating protein)
- FFAR2 (free fatty acid receptor 2)
- IRX2-DT (IRX2 divergent transcript)
- HPSE (heparanase)
- HLA-A (major histocompatibility complex, class I, A)
- RAP1A (RAP1A, member of RAS oncogene family)
- NOTCH4 (notch receptor 4)
- SERPIND1 (serpin family D member 1)
- ARSL (arylsulfatase L)
- CCL24 (C-C motif chemokine ligand 24)
- CEACAM6 (CEA cell adhesion molecule 6)
- PPBP (pro-platelet basic protein)
- ARSD (arylsulfatase D)
- MS4A2 (membrane spanning 4-domains A2)
- FCGR1A (Fc gamma receptor Ia)
- YKT6 (YKT6 vesicular SNARE protein)
- MALL (mal, T cell differentiation protein like)
- AZU1 (azurocidin 1)
- ACP2 (acid phosphatase 2, lysosomal)
- AMACR (alpha-methylacyl-CoA racemase)
- STXBP2 (syntaxin binding protein 2)
- CEBPD (CCAAT enhancer binding protein delta)
- VAMP8 (vesicle associated membrane protein 8)
- CYBB (cytochrome b-245 beta chain)
- CD79A (CD79a molecule)
- CD48 (CD48 molecule)
- GNA15 (G protein subunit alpha 15)
